Organism: Mus musculus
Source: Alliance of Genome Resources disease annotations
Evidence codes: IEA electronic annotation; TAS traceable author statement

Associated genes (137):
- Serpina3a (serine (or cysteine) peptidase inhibitor, clade A, member 3A): implicated via orthology, IEA based on SERPINA3 (Hsa)
- Abcb1a (ATP-binding cassette, sub-family B member 1A): implicated via orthology, IEA based on STE6 (Sce)
- Defb7 (defensin beta 7): marker via orthology, IEA based on DEFB4A (Hsa)
- Cxcr3 (C-X-C motif chemokine receptor 3): marker via orthology, IEA based on CXCR3 (Hsa)
- Serpina3i (serine (or cysteine) peptidase inhibitor, clade A, member 3I): implicated via orthology, IEA based on SERPINA3 (Hsa)
- Bglap (bone gamma carboxyglutamate protein): marker via orthology, IEA based on BGLAP (Hsa)
- Cyp1a1 (cytochrome P450, family 1, subfamily a, polypeptide 1): implicated via orthology, IEA based on CYP1A1 (Hsa)
- Hspa1a (heat shock protein family A (Hsp70) member 1A): implicated via orthology, IEA based on HSPA1A (Hsa)
- Gc (vitamin D binding protein): marker via orthology, IEA based on GC (Hsa)
- H2-T23 (histocompatibility 2, T region locus 23): marker via orthology, IEA based on HLA-G (Hsa)
- Il9 (interleukin 9): marker via orthology, IEA based on IL9 (Hsa)
- Nos3 (nitric oxide synthase 3, endothelial cell): implicated via orthology, IEA based on NOS3 (Hsa)
- Adrb2 (adrenergic receptor, beta 2): implicated via orthology, IEA based on ADRB2 (Hsa)
- Sftpc (surfactant associated protein C): marker via orthology, IEA based on SFTPC (Hsa)
- Muc2 (mucin 2): marker via orthology, IEA based on MUC2 (Hsa)
- H2-Q7 (histocompatibility 2, Q region locus 7): marker via orthology, IEA based on HLA-G (Hsa)
- Fcgr3 (Fc receptor, IgG, low affinity III): implicated via orthology, IEA based on FCGR2A (Hsa)
- Fas (Fas cell surface death receptor): implicated via orthology, IEA based on FAS (Hsa)
- Abcb4 (ATP-binding cassette, sub-family B member 4): implicated via orthology, IEA based on STE6 (Sce)
- Serpina3b (serine (or cysteine) peptidase inhibitor, clade A, member 3B): implicated via orthology, IEA based on SERPINA3 (Hsa)
- Edem1 (ER degradation enhancer, mannosidase alpha-like 1): implicated via orthology, IEA based on MNL1 (Sce)
- Il1a (interleukin 1 alpha): marker via orthology, IEA based on IL1A (Hsa)
- Cd14 (CD14 antigen): implicated via orthology, IEA based on CD14 (Hsa) | marker via orthology, IEA based on CD14 (Hsa)
- Cxcl9 (C-X-C motif chemokine ligand 9): marker via orthology, IEA based on CXCL9 (Hsa)
- Clca1 (chloride channel accessory 1): marker via orthology, IEA based on CLCA1 (Hsa)
- Abcb5 (ATP-binding cassette, sub-family B member 5): implicated via orthology, IEA based on STE6 (Sce)
- Igfbp3 (insulin-like growth factor binding protein 3): marker via orthology, IEA based on IGFBP3 (Hsa)
- Bglap2 (bone gamma-carboxyglutamate protein 2): marker via orthology, IEA based on BGLAP (Hsa)
- Hmox1 (heme oxygenase 1): marker via orthology, IEA based on HMOX1 (Hsa)
- Nos2 (nitric oxide synthase 2, inducible): marker via orthology, IEA based on NOS2 (Hsa)
- Mif (macrophage migration inhibitory factor (glycosylation-inhibiting factor)): implicated via orthology, IEA based on MIF (Hsa)
- Abcb1b (ATP-binding cassette, sub-family B member 1B): implicated via orthology, IEA based on STE6 (Sce)
- Cd40lg (CD40 ligand): marker via orthology, IEA based on CD40LG (Hsa)
- Scnn1b (sodium channel, nonvoltage-gated 1 beta): implicated, TAS (Tg(Scgb1a1-Scnn1b)6608Bouc) PMID:15077107
- Gstt1 (glutathione S-transferase, theta 1): implicated via orthology, IEA based on GSTT1 (Hsa)
- Ptgdr2 (prostaglandin D2 receptor 2): marker via orthology, IEA based on PTGDR2 (Hsa)
- Slc9a3 (solute carrier family 9 (sodium/hydrogen exchanger), member 3): implicated via orthology, IEA based on SLC9A3 (Hsa)
- Mbl2 (mannose-binding lectin (protein C) 2): implicated via orthology, IEA based on MBL2 (Hsa)
- Hc (hemolytic complement): marker via orthology, IEA based on C5 (Hsa)
- Cxcl3 (C-X-C motif chemokine ligand 3): marker via orthology, IEA based on CXCL1 (Hsa)
- H2-Q8 (histocompatibility 2, Q region locus 8): marker via orthology, IEA based on HLA-G (Hsa)
- Ctss (cathepsin S): marker via orthology, IEA based on CTSS (Hsa)
- Abcc4 (ATP-binding cassette, sub-family C member 4): implicated via orthology, IEA based on Cftr (Dme)
- Lep (leptin): marker via orthology, IEA based on LEP (Hsa)
- Tlr4 (toll-like receptor 4): marker via orthology, IEA based on TLR4 (Hsa)
- Gstm3 (glutathione S-transferase, mu 3): implicated via orthology, IEA based on GSTM1 (Hsa)
- Defb5 (defensin beta 5): marker via orthology, IEA based on DEFB4A (Hsa)
- Gclc (glutamate-cysteine ligase, catalytic subunit): implicated via orthology, IEA based on GCLC (Hsa)
- Hspd1 (heat shock protein 1 (chaperonin)): marker via orthology, IEA based on HSPD1 (Hsa)
- Ptx3 (pentraxin related gene): implicated via orthology, IEA based on PTX3 (Hsa)
- Ccl12 (C-C motif chemokine ligand 12): marker via orthology, IEA based on CCL2 (Hsa)
- Timp1 (tissue inhibitor of metalloproteinase 1): marker via orthology, IEA based on TIMP1 (Hsa)
- Il6 (interleukin 6): marker via orthology, IEA based on IL6 (Hsa)
- Bglap3 (bone gamma-carboxyglutamate protein 3): marker via orthology, IEA based on BGLAP (Hsa)
- H2-L (histocompatibility 2, D region locus L): marker via orthology, IEA based on HLA-G (Hsa)
- Sftpb (surfactant associated protein B): marker via orthology, IEA based on SFTPB (Hsa)
- Serpina3f (serine (or cysteine) peptidase inhibitor, clade A, member 3F): implicated via orthology, IEA based on SERPINA3 (Hsa)
- Ager (advanced glycosylation end product-specific receptor): marker via orthology, IEA based on AGER (Hsa) | implicated via orthology, IEA based on AGER (Hsa)
- H2-D1 (histocompatibility 2, D region locus 1): marker via orthology, IEA based on HLA-G (Hsa)
- Edn1 (endothelin 1): marker via orthology, IEA based on EDN1 (Hsa)
- Ccl17 (C-C motif chemokine ligand 17): marker via orthology, IEA based on CCL17 (Hsa)
- Prss2 (serine protease 2): marker via orthology, IEA based on Prss2 (Rno)
- Csf3r (colony stimulating factor 3 receptor): marker via orthology, IEA based on CSF3R (Hsa)
- H2-Q1 (histocompatibility 2, Q region locus 1): marker via orthology, IEA based on HLA-G (Hsa)
- H2-Q6 (histocompatibility 2, Q region locus 6): marker via orthology, IEA based on HLA-G (Hsa)
- Chit1 (chitinase 1): implicated via orthology, IEA based on CHIT1 (Hsa)
- Tlr5 (toll-like receptor 5): implicated via orthology, IEA based on TLR5 (Hsa) | marker via orthology, IEA based on TLR5 (Hsa)
- Hbb-bs (hemoglobin, beta adult s chain): implicated via orthology, IEA based on HBB (Hsa)
- Mmp9 (matrix metallopeptidase 9): marker via orthology, IEA based on MMP9 (Hsa)
- Slc26a9 (solute carrier family 26, member 9): implicated via orthology, IEA based on SLC26A9 (Hsa)
- Gstm1 (glutathione S-transferase, mu 1): implicated via orthology, IEA based on GSTM1 (Hsa)
- Scnn1a (sodium channel, nonvoltage-gated 1 alpha): implicated via orthology, IEA based on SCNN1A (Hsa)
- Ins2 (insulin II): marker via orthology, IEA based on INS (Hsa)
- Il13 (interleukin 13): marker via orthology, IEA based on IL13 (Hsa)
- Ccl2 (C-C motif chemokine ligand 2): marker via orthology, IEA based on CCL2 (Hsa)
- Cxcl2 (C-X-C motif chemokine ligand 2): marker via orthology, IEA based on CXCL1 (Hsa)
- Fcgr2b (Fc receptor, IgG, low affinity IIb): implicated via orthology, IEA based on FCGR2A (Hsa)
- Serpina3j (serine (or cysteine) peptidase inhibitor, clade A (alpha-1 antiproteinase, antitrypsin), member 3J): implicated via orthology, IEA based on SERPINA3 (Hsa)
- Mir155 (microRNA 155): marker via orthology, IEA based on MIR155 (Hsa)
- Fasl (Fas ligand): marker via orthology, IEA based on FASLG (Hsa)
- Il18bp (interleukin 18 binding protein): marker via orthology, IEA based on IL18BP (Hsa)
- Il1b (interleukin 1 beta): implicated via orthology, IEA based on IL1B (Hsa) | marker via orthology, IEA based on IL1B (Hsa)
- Serpina3n (serine (or cysteine) peptidase inhibitor, clade A, member 3N): implicated via orthology, IEA based on SERPINA3 (Hsa)
- Muc5b (mucin 5, subtype B, tracheobronchial): marker via orthology, IEA based on MUC5B (Hsa)
- H2-Q10 (histocompatibility 2, Q region locus 10): marker via orthology, IEA based on HLA-G (Hsa)
- Ccr3 (C-C motif chemokine receptor 3): marker via orthology, IEA based on CCR3 (Hsa)
- Il1rn (interleukin 1 receptor antagonist): marker via orthology, IEA based on IL1RN (Hsa)
- Muc1 (mucin 1, transmembrane): marker via orthology, IEA based on MUC1 (Hsa)
- Sftpa1 (surfactant associated protein A1): marker via orthology, IEA based on SFTPA1 (Hsa)
- Serpina3m (serine (or cysteine) peptidase inhibitor, clade A, member 3M): implicated via orthology, IEA based on SERPINA3 (Hsa)
- H2-Q2 (histocompatibility 2, Q region locus 2): marker via orthology, IEA based on HLA-G (Hsa)
- Serpina3c (serine (or cysteine) peptidase inhibitor, clade A, member 3C): implicated via orthology, IEA based on SERPINA3 (Hsa)
- Plekhg6 (pleckstrin homology and RhoGEF domain containing G6): implicated via orthology, IEA based on PLEKHG6 (Hsa)
- Tnf (tumor necrosis factor): implicated via orthology, IEA based on TNF (Hsa) | marker via orthology, IEA based on TNF (Hsa)
- Tgfb1 (transforming growth factor, beta 1): marker via orthology, IEA based on TGFB1 (Hsa)
- Igf1 (insulin-like growth factor 1): marker via orthology, IEA based on IGF1 (Hsa)
- Sftpd (surfactant associated protein D): marker via orthology, IEA based on SFTPD (Hsa)
- Adrb1 (adrenergic receptor, beta 1): marker via orthology, IEA based on ADRB1 (Hsa)
- Gstm5 (glutathione S-transferase, mu 5): implicated via orthology, IEA based on GSTM3 (Hsa)
- Defb6 (defensin beta 6): marker via orthology, IEA based on DEFB4A (Hsa)
- Defb3 (defensin beta 3): marker via orthology, IEA based on DEFB4A (Hsa)
- Hbb-bt (hemoglobin, beta adult t chain): implicated via orthology, IEA based on HBB (Hsa)
- Serpina3g (serine (or cysteine) peptidase inhibitor, clade A, member 3G): implicated via orthology, IEA based on SERPINA3 (Hsa)
- Ccl4 (C-C motif chemokine ligand 4): marker via orthology, IEA based on CCL4 (Hsa)
- Defb4 (defensin beta 4): marker via orthology, IEA based on DEFB4A (Hsa)
- Lbp (lipopolysaccharide binding protein): marker via orthology, IEA based on LBP (Hsa)
- Hfe (homeostatic iron regulator): implicated via orthology, IEA based on HFE (Hsa)
- Tlr9 (toll-like receptor 9): implicated via orthology, IEA based on TLR9 (Hsa)
- Muc5ac (mucin 5, subtypes A and C, tracheobronchial/gastric): marker via orthology, IEA based on MUC5AC (Hsa)
- Tnfrsf1a (tumor necrosis factor receptor superfamily, member 1a): implicated via orthology, IEA based on TNFRSF1A (Hsa)
- H2-K1 (histocompatibility 2, K1, K region): marker via orthology, IEA based on HLA-G (Hsa)
- Clcn2 (chloride channel, voltage-sensitive 2): implicated via orthology, IEA based on Clcn2 (Rno)
- Ppara (peroxisome proliferator activated receptor alpha): marker via orthology, IEA based on PPARA (Hsa)
- Hbb-b1 (hemoglobin, beta adult major chain): implicated via orthology, IEA based on HBB (Hsa)
- Havcr2 (hepatitis A virus cellular receptor 2): marker via orthology, IEA based on HAVCR2 (Hsa)
- Gstm2 (glutathione S-transferase, mu 2): implicated via orthology, IEA based on GSTM1 (Hsa)
- Lta (lymphotoxin A): implicated via orthology, IEA based on LTA (Hsa)
- Ins1 (insulin I): marker via orthology, IEA based on INS (Hsa)
- Abcb11 (ATP-binding cassette, sub-family B member 11): implicated via orthology, IEA based on STE6 (Sce)
- H2-Q4 (histocompatibility 2, Q region locus 4): marker via orthology, IEA based on HLA-G (Hsa)
- Mpo (myeloperoxidase): implicated via orthology, IEA based on MPO (Hsa)
- Hbb-bh2 (hemoglobin beta, bh2): implicated via orthology, IEA based on HBB (Hsa)
- Il18 (interleukin 18): marker via orthology, IEA based on IL18 (Hsa)
- AI182371 (expressed sequence AI182371): marker via orthology, IEA based on C5 (Hsa)
- Cxcl1 (C-X-C motif chemokine ligand 1): marker via orthology, IEA based on CXCL1 (Hsa)
- Defb8 (defensin beta 8): marker via orthology, IEA based on DEFB4A (Hsa)
- Nos1 (nitric oxide synthase 1, neuronal): implicated via orthology, IEA based on NOS1 (Hsa)
- Hbb-b2 (hemoglobin, beta adult minor chain): implicated via orthology, IEA based on HBB (Hsa)
- Il17a (interleukin 17A): marker via orthology, IEA based on IL17A (Hsa)
- Serpina3k (serine (or cysteine) peptidase inhibitor, clade A, member 3K): implicated via orthology, IEA based on SERPINA3 (Hsa)
- Ccl11 (C-C motif chemokine ligand 11): marker via orthology, IEA based on CCL11 (Hsa)
- Gstm6 (glutathione S-transferase, mu 6): implicated via orthology, IEA based on GSTM1 (Hsa)
- Il9r (interleukin 9 receptor): marker via orthology, IEA based on IL9R (Hsa)
- Slc6a14 (solute carrier family 6 (neurotransmitter transporter), member 14): implicated via orthology, IEA based on SLC6A14 (Hsa)
- Cftr (CF transmembrane conductance regulator): implicated, TAS (Cftr<tm2Hgu>) PMID:11823443; TAS (Cftr<tm3Mrc>) PMID:15246977; TAS (Cftr<tm2Cam>) PMID:7545494; 16 more | implicated via orthology, IEA based on CFTR (Hsa); IEA based on CFTR (Hsa), Cftr (Rno), cftr (Dre) | marker via orthology, IEA based on CFTR (Hsa)
- Adrb3 (adrenergic receptor, beta 3): marker via orthology, IEA based on ADRB3 (Hsa)
- Ptgs2 (prostaglandin-endoperoxide synthase 2): implicated via orthology, IEA based on PTGS2 (Hsa)

Disease: cystic fibrosis
A syndrome that is characterized by the buildup of thick, sticky mucus that can damage many organs.
Identifier: DOID:1485
Synonyms: CF; CFM1; cystic fibrosis of pancreas; fibrocystic disease of pancreas; mucoviscidosis; pancreas fibrocystic disease
Parent terms: is a autosomal recessive disease; is a syndrome; is a pancreas disease; is a intestinal obstruction; is a lung disease; is a Infant, Newborn, Diseases
